dilated cardiomyopathy 1NN
Homo sapiens, Rat Genome Database disease ontology annotations

A dilated cardiomyopathy that has material basis in mutation in the RAF1 gene on chromosome 3p25.

Identifier: DOID:0110432
Synonyms: CMD1NN
Parent terms: is a autosomal dominant disease; is a dilated cardiomyopathy
Evidence codes: IAGP association of genotype and phenotype

Genes annotated directly (2):
- COLGALT1 (collagen beta(1-O)galactosyltransferase 1): IAGP from ClinVar PMID:25741868
- RAF1 (Raf-1 proto-oncogene, serine/threonine kinase): IAGP from ClinVar; IAGP from OMIM; IAGP from ClinVar PMID:17576681; 4 more
